Human adenovirus 4: curated Gene Ontology annotations
Source: UniProt-GOA
Evidence codes: IPI physical interaction; ISS sequence or structural similarity

host cell nucleus (cellular component, GO:0042025)
- DBP (DNA-binding protein): located in, ISS
- P10407 (Early E1A protein): located in, ISS
- POL (DNA polymerase): located in, ISS

viral capsid (cellular component, GO:0019028)
- DBP: located in, ISS

DNA binding (molecular function, GO:0003677)
- DBP: enables, ISS

protein binding (molecular function, GO:0005515)
- P10407: enables, IPI with UniProtKB:O96006 PMID:25210186; enables, IPI with UniProtKB:P03259 PMID:25210186; enables, IPI with UniProtKB:P10541 PMID:25210186

viral DNA genome replication (biological process, GO:0039693)
- DBP: involved in, ISS

viral DNA strand displacement replication (biological process, GO:0039687)
- DBP: involved in, ISS
